Disease: Van Maldergem syndrome 1
Species: Rattus norvegicus
Database: Rat Genome Database disease ontology annotations
Description: A Van Maldergem syndrome that has material basis in homozygous mutation in the DCHS1 gene on chromosome 11p15.
Identifier: DOID:0080585
Synonyms: VMLDS1
Parent terms: is a Van Maldergem syndrome
Evidence codes: ISO sequence orthology

Genes annotated directly (1):
- Dchs1 (dachsous cadherin-related 1): ISO from OMIM; ISO from ClinVar PMID:17576681
